# 5-Fluoroorotic acid

Organism: Homo sapiens
Source: DSigDB
Evidence: ChEMBL activity

Targets (4):
- BAZ2B (bromodomain adjacent to zinc finger domain 2B): Potency 50118.7 nM
- KDM4A (lysine demethylase 4A): Potency 7079.5 nM
- EHMT2 (euchromatic histone lysine methyltransferase 2): Potency 28183.8 nM
- JAK2 (Janus kinase 2): IC50 6871.0 nM
